Disease: Lymphatic Metastasis
Species: Mus musculus
Database: Rat Genome Database disease ontology annotations
Description: Transfer of a neoplasm from its primary site to lymph nodes or to distant parts of the body by way of the lymphatic system.
Identifier: DOID:9000081
Synonyms: lymphatic metastases
Parent terms: is a lymphatic system disease; is a Neoplasm Metastasis
Evidence codes: IMP mutant phenotype; ISO sequence orthology

Genes annotated directly (160):
- Timp3: ISO PMID:12828172
- Cblb: ISO PMID:20038312
- Anxa1: ISO from CTD PMID:19381893
- Trmt11: ISO from CTD PMID:30705370
- Adgrb1 (adhesion G protein-coupled receptor B1): disease progression, ISO PMID:11172604
- Casp9: ISO PMID:17285546
- Ttr: ISO PMID:21074777
- Tshr: ISO from CTD PMID:9062474
- Mmp3: ISO PMID:15161710
- Socs2: ISO PMID:16707422
- Clu: ISO PMID:22037783
- Ctnnb1: ISO PMID:17908479
- Fas: susceptibility, ISO PMID:18068525
- Grik2: ISO from CTD PMID:30705370
- Ccnh: ISO from CTD PMID:30705370
- Cycs: ISO PMID:25578497
- Rictor: ISO PMID:20978191
- Mir152 (microRNA 152): ISO PMID:22935141
- Slc7a5: ISO PMID:21501294 | severity, ISO PMID:25908107
- Kmt2d (lysine (K)-specific methyltransferase 2D): ISO PMID:30177394
- Nos3: susceptibility, ISO PMID:17262178
- Prex1: ISO PMID:19305425
- Cxcr4: ISO PMID:16000558
- Itgb1: ISO PMID:28537888
- Tert: disease progression, ISO PMID:11679180
- Clptm1l: ISO PMID:25480402
- Mmp2: ISO PMID:23280016 | disease progression, ISO PMID:23107277
- Btk: disease progression, ISO PMID:31200752
- Il18: ISO PMID:12902898
- Pparg: ISO PMID:20021832
- Timp4: ISO PMID:12828172
- Foxa1: ISO PMID:29115441
- Cav1: disease progression, ISO PMID:22134245
- Bcl2 (B cell leukemia/lymphoma 2): ISO PMID:18217456
- Flt3: disease progression, IMP PMID:14566827
- Abca13: susceptibility, ISO PMID:27366209
- Aqp3 (aquaporin 3): ISO from CTD PMID:21401805
- Cdkn1a: ISO PMID:15817070; ISO PMID:19628749
- Crp: susceptibility, ISO PMID:24633920
- Ptpn13: ISO PMID:23906871
- Mtor: ISO from CTD PMID:30705370
- Lrrc59: ISO from CTD PMID:30705370
- Msln: ISO from CTD PMID:22644300
- Mir125a: ISO PMID:22322911
- Pik3cb (phosphatidylinositol-4,5-bisphosphate 3-kinase catalytic subunit beta): ISO PMID:25550888
- Ccnd2: ISO PMID:19508551
- Socs3: ISO PMID:18097573
- Ddr2: disease progression, ISO PMID:29945346
- Brd7: severity, ISO PMID:22008115
- Barhl2: ISO PMID:27542258
- Src: ISO PMID:21282564
- Erbb4: ISO PMID:27444519 | disease progression, ISO PMID:21324275 | severity, ISO PMID:16507107
- Mir224: ISO PMID:25919696
- Asxl1: ISO PMID:32317519
- Cdh1: ISO PMID:17649807; ISO PMID:18097581
- Stat3: ISO from CTD PMID:21549414
- Sfn: ISO from CTD PMID:19381893
- Stk11: ISO PMID:12114407
- Trp53: IMP PMID:18059331; ISO PMID:18230179; ISO PMID:18268397
- Pdpk1: ISO PMID:25064732
- Bag1: disease progression, ISO PMID:18430249
- Erbb2: ISO PMID:18097576; ISO PMID:18237248; ISO from CTD PMID:21532492 | disease progression, ISO PMID:21966491
- Cd274: ISO from CTD PMID:16530813
- Ptk2: ISO PMID:23906871
- Pten (phosphatase and tensin homolog): ISO PMID:17163422; ISO PMID:17919877
- Mir187: ISO PMID:27542258
- Vegfa: IMP PMID:17597103; ISO PMID:19783962
- Bik: ISO PMID:16865775
- Pou5f1: ISO PMID:15386301
- Aicda: ISO PMID:21538122
- Sncg: ISO PMID:15221989
- Ackr1: disease progression, ISO PMID:21105847
- Rassf2: ISO from CTD PMID:17013896
- Ptgs2: ISO PMID:18159174; ISO PMID:18353210; ISO PMID:20016751
- Angptl4: ISO from CTD PMID:17130448
- Pebp1: ISO PMID:16243812; ISO PMID:18191186
- Ier2: ISO PMID:22120713
- Sox2: disease progression, ISO PMID:24382260
- Met: ISO from CTD PMID:29426936
- Tsc2: ISO PMID:15951164
- Pip5k1a: ISO from CTD PMID:34755307
- Arhgap5: ISO PMID:25961434
- Smo: ISO PMID:30784110
- Mir335 (microRNA 335): ISO PMID:21822301
- Hmgb1: ISO PMID:20616616
- Cd44: ISO PMID:16425351
- Kdr: treatment, IMP PMID:19380367
- Cxcl12: disease progression, ISO PMID:21633638
- Klf7: ISO from CTD PMID:37734194
- Braf: ISO from CTD PMID:29426936
- Pdpn: ISO PMID:16528371; ISO PMID:18165897
- Adam28 (a disintegrin and metallopeptidase domain 28): ISO PMID:25620615
- Pdgfb (platelet derived growth factor subunit B): ISO PMID:17674348
- Fgfr2: ISO PMID:20640597
- Ret: ISO PMID:18652760
- Mmp9: ISO PMID:12487935 | disease progression, ISO PMID:20704821; ISO PMID:23107277
- Ebag9: ISO PMID:12054692; ISO PMID:12845666; ISO PMID:17187007
- Fgf1: ISO PMID:17242701
- Gpx3: ISO PMID:23071548
- Tymp: ISO PMID:10685502; ISO PMID:11927969
- Iqsec1: disease progression, ISO PMID:21966491
- Ehmt2: ISO PMID:24658378; ISO PMID:24805087
- Icam1: ISO PMID:21590495
- Cbl: ISO PMID:31611438
- Muc1: ISO PMID:10390012; ISO PMID:11295067; ISO PMID:16222735; 1 more
- Runx1: ISO PMID:21636701
- Birc5: ISO PMID:17877643; ISO PMID:23715752 | disease progression, ISO PMID:17285241
- Ccne1: ISO PMID:16949911
- Cldn1 (claudin 1): ISO from CTD PMID:33665778
- Ptger2: ISO PMID:19212685
- Csf1r: ISO PMID:14734466
- Pik3ca: ISO PMID:25550888
- Epha2: ISO PMID:33833989
- Mir155: ISO PMID:26885061; ISO PMID:27856635 | disease progression, ISO PMID:29893326
- Timp1: ISO PMID:12487935
- Mir30a: ISO PMID:23486085
- Ogg1: ISO PMID:18977234
- Rela: ISO PMID:17020979
- Mta1: ISO PMID:11804687
- Kcnj12: ISO from CTD PMID:34755307
- Kiss1: ISO from CTD PMID:21383688
- Wrap53 (WD repeat containing, antisense to Trp53): ISO PMID:24626331; ISO PMID:31281482
- Ncam1: IMP PMID:10086383
- Cd40: ISO PMID:21912605
- Bambi: ISO PMID:24752577
- Smad4: ISO PMID:11809701
- Trp53bp1: ISO from CTD PMID:30705370
- Ddr1: ISO PMID:31253192 | severity, ISO PMID:27020590
- Msh2: ISO PMID:24459922
- Rbm10: ISO PMID:30405763
- Dnmt3b: ISO PMID:22919364
- Muc5ac: ISO PMID:16842244
- Nme1: ISO PMID:8102131; ISO PMID:8855975; ISO PMID:9036878
- Ctnna1: ISO PMID:12047765
- Ing4: ISO from CTD PMID:27806345
- Mir196a-2: ISO PMID:24328526
- Nme2: ISO PMID:8855975
- Pdgfa (platelet derived growth factor, alpha): ISO PMID:8619189
- Egfr: treatment, IMP PMID:19380367
- Comt: ISO PMID:10755383
- Il13: ISO PMID:17545514
- St14: ISO PMID:19443387
- Skp2: ISO PMID:16080017
- Lamc2: ISO PMID:23124251
- Vegfc: ISO PMID:15289890; ISO PMID:17034609; ISO PMID:19589137; 2 more | disease progression, ISO PMID:12203051 | exacerbates, ISO PMID:18061373
- Macir: ISO from CTD PMID:30705370
- Ctla4 (cytotoxic T-lymphocyte-associated protein 4): IMP PMID:10611340
- Ccr5 (C-C motif chemokine receptor 5): ISO PMID:24301790
- Tlr4: ISO PMID:23338716
- Rhoa: ISO PMID:12855641; ISO PMID:17597401
- Vegfd: ISO PMID:17951197; ISO PMID:19589137
- Bsg: disease progression, ISO PMID:16004819
- Cdkn1b: ISO PMID:12015771; ISO PMID:28601655
- Foxp1: ISO from CTD PMID:25485836
- Sod2: ISO from CTD PMID:10853026 | disease progression, ISO PMID:20618948
- Ca9: ISO PMID:17233814
- Axl: ISO PMID:19252414
- Erbb3: ISO PMID:17634423; ISO PMID:20604875
- Cdkn2a: ISO from CTD PMID:29426936
- Pagr1a: disease progression, ISO PMID:33833989
